# NPAS2 (neuronal PAS domain protein 2)

Organism: Homo sapiens
Source: ChEA3 tissue library, osteoblast
Content: genes co-expressed with the factor in samples of this tissue

Co-expressed genes (300):
TG, VKORC1, RNF187, ASCL2, PLOD1, DEPP1, KIAA2013, RCOR2, MAPK7, YIPF3, MNMIP1, MGST1, ADPRHL1, SLC2A1, STAC, PRG4, SLC16A3, GPC5, ERGIC1, STMN2, DIO3, CFAP96, JADE1, CD99, PFKFB4,
CERCAM, KDM4B, FRMPD4, FER1L4, SYNPO, ELFN2, RGPD1, SPAG4, BNIP3, VEGFA, PRKY, FGFR1, MMP19, ICAM5, ANG, FAM43B, KDM6B, PLAT, HOXD8, PPP1R3G, PFKL, DDIT4, PLOD2, SRD5A3, SLC16A1,
ANPEP, ZMYND8, SLC6A8, PLIN2, RP11-196G11.1, ALOX15B, SNAPC3, ANGPTL4, RAB40C, RAB20, DHRS9, HOXA4, HLA-J, KCTD11, GPR146, GYS1, LPCAT1, HLA-G, GAB3, CDA, BTG1, PXN, ATG9B, SRPX2, PFKFB3,
ZNF395, WNT11, SYT7, ANKRD37, TBX19, ZPLD1, ADGRL4, NMNAT2, SYTL5, B4GALT7, EFS, LINC03040, RPL17P50, SLC25A42, HILPDA, ERO1A, SLC38A5, DLK1, P4HA1, GFRA2, FGF2, DDX41, MXI1, RP11-155G14.5, NXPH4,
GBE1, RP11-61L23.2, ENO2, F3, UGP2, NBL1, FAM13A, BICDL2, MMP10, EPB41L3, TPBG, KLHL29, GPER1, ADSS1, TPBGL, PRDX4, DLX3, SMIM3, ZP1, IGLON5, KRT18P56, TIMP3, EFNA3, OFD1P5Y, TREM1,
APH1B, GPI, CA9, SRGAP1, RP11-441M10.1, NDRG1, STK35, ISM2, OR1J4, DLX4, ZDHHC9, ZBTB7B, COXFA4L2, PTGS1, C2orf72, SERPINE1, PTPRH, TEK, CTB-60B18.17, IL13RA2, PCOLCE2, RET, CREG2, SLC6A4, LCE3D,
CASKIN1, KCNA7, HK2, CA12, ISLR2, SEMA4B, NT5E, TMEM134, NPTX1, PES1P2, NTS, LMO4, COL22A1, AJM1, TBX15, ALDOC, SLAMF9, RHCG, TSPAN13, RP1-229K20.5, CTB-60B18.22, SLC35E1, IL33, STXBP1, CMIP,
GADD45B, EFEMP2, CPOX, MCHR1, HOXC10, SMIM10L2A, AGPAT4, P2RY11, KCNC3, RNASE4, MUC13, PGRMC2, ZBTB7A, CTB-60B18.6, ZSWIM5, RAB40A, CH17-13I23.2, ALKBH5, KISS1R, HOXA5, OR1J2, PRDM1, SOX18, LHB, UBL3,
CGB2, VWA1, RP11-903H12.5, APLP1, KCNC4, RFX1, CAMKK1, ALOXE3, SPINT4, ERN1, TCAF2P1, CTF1, KDM3A, ZNF474, KRT8P43, NTF4, SNHG28, ACKR3, FIBCD1, MST1P2, HMOX1, EEF1A2, CTB-60B18.15, PLXND1, TSPAN5,
BHLHE40, PTPN22, HTR6, C8orf89, ADRA2B, SOX12, OR1Q1, MKNK2, TMEM204, EGLN1, COMP, ERRFI1, LRRC10B, FGL2, RARA, GRIN1, LOX, SDAD1P4, LLPHP1, RP11-686N4.1, TSPY2, ADAMTS16, IGSF9B, COLGALT1, AC008694.3,
TSKU, DUSP1, LOXL3, PDE4C, TMEM198, STC1, ARLN, CD40, GGT1, CTB-60B18.10, PGK1, WFIKKN1, THBS4, CUL7, CBX4, KRT33B, BNIP3L, CGB3, PERP, OR4D6, IFNE, SLCO4A1, SLC2A5, RP11-432I13.6, RNF185,
SYNGR3, DAW1, RGPD2, CD68, RER1, CNOT8, HOXD1, ITPR1, SFTPD, MTND2P19, PKP3, PRKCD, RPSAP52, GPR173, TLE6, POFUT2, CLDN14, AC008264.4, FAM162A, ADTRP, ELL2, MIR1915HG, ATP1A3, ANKZF1, HSPA1L
